Organism: Mus musculus
Source: miEAA, GO Annotations indirect mature

microRNAs (1):
- mmu-miR-3074-2-3p

microRNA set: regulation of ATPase-coupled calcium transmembrane transporter activity (GO:1901894)
